Organism: Rattus norvegicus
Source: Rat Genome Database disease ontology annotations
Evidence codes: ISO sequence orthology

Genes annotated directly (34):
- Ace (angiotensin I converting enzyme): ISO from CTD PMID:12848919; ISO PMID:20364557
- Ahdc1 (AT hook, DNA binding motif, containing 1): ISO from ClinVar PMID:28492532
- Atp1a2 (ATPase Na+/K+ transporting subunit alpha 2): ISO from ClinVar PMID:16538223
- Bdkrb2 (bradykinin receptor B2): ISO PMID:10904024; ISO PMID:12522467 | treatment, ISO PMID:21052031
- Calca (calcitonin-related polypeptide alpha): treatment, ISO PMID:40206065
- Ccdc39 (coiled-coil domain 39 molecular ruler complex subunit): ISO from ClinVar PMID:16199547
- Cdk13 (cyclin-dependent kinase 13): ISO from ClinVar PMID:25741868
- Cftr (CF transmembrane conductance regulator): ISO from ClinVar PMID:10228103
- Clasp1 (cytoplasmic linker associated protein 1): susceptibility, ISO PMID:28084903
- Cpa1 (carboxypeptidase A1): ISO from ClinVar PMID:23955596
- Csf2 (colony stimulating factor 2): treatment, ISO PMID:9525446
- Cybb (cytochrome b-245 beta chain): ISO from ClinVar PMID:25741868
- Dnah11 (dynein, axonemal, heavy chain 11): ISO from ClinVar PMID:25741868
- Dnajb13 (DnaJ heat shock protein family (Hsp40) member B13): ISO from ClinVar PMID:25741868
- Dock8 (dedicator of cytokinesis 8): ISO from ClinVar PMID:25741868
- Gch1 (GTP cyclohydrolase 1): ISO from ClinVar PMID:25741868
- Gstp1 (glutathione S-transferase pi 1): ISO PMID:18447907
- Il5 (interleukin 5): treatment, ISO PMID:9525446
- Kng1 (kininogen 1): ISO from CTD PMID:22693178
- Mme (membrane metallo-endopeptidase): treatment, ISO PMID:21052031
- Nek1 (NIMA-related kinase 1): ISO from ClinVar PMID:25741868
- Ngf (nerve growth factor): treatment, ISO PMID:38224794
- Odad3 (outer dynein arm docking complex subunit 3): ISO from ClinVar PMID:25192045
- Ptger3 (prostaglandin E receptor 3): treatment, ISO PMID:21052031
- Ptgs2 (prostaglandin-endoperoxide synthase 2): ISO PMID:20696045
- Rab27a (RAB27A, member RAS oncogene family): ISO from ClinVar PMID:10835631
- Rfc1 (replication factor C subunit 1): ISO from ClinVar PMID:25741868
- Sftpa1 (surfactant protein A1): susceptibility, ISO PMID:17407567
- Tac1 (tachykinin, precursor 1): treatment, ISO PMID:40206065
- Tacr2 (tachykinin receptor 2): susceptibility, ISO PMID:19583679
- Tlr2 (toll-like receptor 2): ISO PMID:21426732
- Tnf (tumor necrosis factor): ISO PMID:10325899
- Trpa1 (transient receptor potential cation channel, subfamily A, member 1): ISO from CTD PMID:27545873 | treatment, ISO PMID:34099759; ISO PMID:38224794; ISO PMID:39306207; 1 more
- Trpv1 (transient receptor potential cation channel, subfamily V, member 1): ISO from CTD PMID:27545873 | treatment, ISO PMID:34099759; ISO PMID:38224794; ISO PMID:39306207

Shown not to apply (1):
- Bdkrb2 : no association, ISO PMID:11699055; ISO PMID:19744011

Disease: Cough
A sudden, audible expulsion of air from the lungs through a partially closed glottis, preceded by inhalation. It is a protective response that serves to clear the trachea, bronchi, and/or lungs of irritants and secretions, or to prevent aspiration of foreign materials into the lungs.
Identifier: DOID:9007073
Synonyms: Coughs
Parent terms: is a Respiratory Signs and Symptoms; is a Respiration Disorders
Child terms with annotated genes: cerebellar ataxia, neuropathy, and vestibular areflexia syndrome (1)
